# single-stranded DNA 5'-3' DNA exonuclease activity

Organism: Saccharomyces cerevisiae S288C
Source: Gene Ontology annotations
Aspect: molecular function
Evidence codes: IBA biological aspect of ancestor; IDA direct assay; IEA electronic annotation

Catalysis of the sequential cleavage of nucleotides (such as mononucleotides or dinucleotides) from a free 5' terminus of a single-stranded DNA molecule.

Genes annotated directly (1):
- EXO5 (Exo5p): enables, IDA PMID:20086101; IEA; IBA

Identifier: GO:0045145
Parent terms: is a single-stranded DNA exodeoxyribonuclease activity; is a 5'-3' DNA exonuclease activity
